SUZ12 (SUZ12 polycomb repressive complex 2 subunit)
Homo sapiens, RegNetwork

Targets (333):
AATF, ADCYAP1, AEBP2, ALX3, ALX4, ANKRD30BL, ARHGAP27P2, ARHGEF7, ARX, ASCL1, BAGE, BAGE2, BAGE3, BAGE4, BAGE5, BARHL1, BARHL2, BARX1, BHLHE23, BHLHE41, BRINP2, BUB3, CATSPERZ, CBX8, CCDC140,
CCNO, CDH15, CDKN2A, CDKN2A-AS1, CDKN2C, CDX2, CHAT, COL2A1, COMP, CRLF1, CROCCP2, CRYBA2, CYP26A1, CYP26C1, DBX1, DLX1, DLX2, DLX4, DLX5, DLX6, DLX6-AS1, DMRT3, DMRTA2, DMTN, DUOX2,
DUOXA2, DUSP4, EBF2, EBF3, EGR3, ELAVL2, EMX1, EMX2, EMX2OS, EN1, EN2, EOMES, ESRRG, ESX1, EVX1, EVX2, EZH2, FANK1, FBXL8, FEV, FEZF1, FEZF2, FLI1, FOXA1, FOXA2,
FOXB1, FOXB2, FOXC1, FOXC2, FOXD2, FOXD2-AS1, FOXD3, FOXD4L1, FOXE1, FOXF1, FOXF2, FOXG1, FOXJ1, FOXL1, FOXL2, FOXL2NB, FRG2C, GAD2, GATA2, GATA3, GATA3-AS1, GATA4, GATA6, GBX2, GDF6,
GDF7, GFI1, GNAS, GNAS-AS1, GP1BB, GRIK3, GSC, GSX1, GSX2, HAND1, HAND2, HAND2-AS1, HELT, HLX, HMX1, HMX2, HMX3, HNF1B, HOTAIR, HOXA1, HOXA10, HOXA11, HOXA11-AS, HOXA13, HOXA2,
HOXA3, HOXA4, HOXA5, HOXA6, HOXA7, HOXA9, HOXB13, HOXB2, HOXB3, HOXB4, HOXB5, HOXB6, HOXB7, HOXB8, HOXB9, HOXC10, HOXC11, HOXC12, HOXC13, HOXC4, HOXC5, HOXC6, HOXC8, HOXC9, HOXD1,
HOXD10, HOXD11, HOXD12, HOXD13, HOXD3, HOXD4, HOXD8, HOXD9, HPCAL4, HSF4, IGF2, IGF2-AS, INHBB, IRX1, IRX3, IRX4, IRX5, ISL2, ISLR2, ITPKA, KCNA1, KCNK4, LBX1, LBX1-AS1, LBX2,
LBX2-AS1, LHX1, LHX2, LHX3, LHX4, LHX5, LHX6, LHX8, LHX9, LINC00261, LINC01096, LINC02875, LMX1A, LMX1B, LNPK, LOC100132215, LOC283731, MAFB, MAPT, MECOM, MIR9-1HG, MIR9-3HG, MNX1, MSX1, MSX2,
MT1A, MT1DP, MT1E, MT1M, NBPF1, NEUROD1, NEUROD2, NEUROG2, NEUROG3, NFIC, NFIX, NKX2-1, NKX2-2, NKX2-3, NKX2-5, NKX2-6, NKX2-8, NKX3-2, NKX6-1, NOL3, NPTX1, NR2E1, NR2F1, NR2F1-AS1, NR2F2,
NRN1, NT5C1A, NXPH1, OAS2, OLIG1, OLIG2, OLIG3, ONECUT1, ONECUT2, ONECUT3, OSR1, OSR2, OTP, OTX1, PAX1, PAX2, PAX3, PAX5, PAX6, PAX7, PAX8, PAX9, PCGF1, PDE4DIP, PDX1,
PHOX2B, PITX1, PITX2, POU3F2, POU3F3, POU4F1, POU4F3, PRAC1, PRAC2, PRDM12, PRDM13, PRDM6, PRDM8, PRMT8, PRRX1, PTF1A, PTHLH, RFX4, RNF220, ROCK1P1, RSPO1, RSRC1, SAMD11, SATB2, SATB2-AS1,
SFTA3, SHH, SHOX, SHOX2, SIM1, SIM2, SIX1, SIX2, SIX3, SIX6, SKOR1, SLC18A3, SLC26A10P, SLC32A1, SNAI2, SOX1, SOX14, SOX17, SP9, STC2, SYT15, TAL1, TBR1, TBX1, TBX15,
TBX2, TBX20, TBX3, TBX4, TBX5, TFAP2A, TLX1, TLX1NB, TLX3, TMEM59L, TNRC18, TRADD, TSPEAR, TWIST1, UNCX, VAX1, VAX2, VSIG2, VSX2, VWA5B2, WNT1, WNT10A, WNT10B, WNT7B, WT1,
WT1-AS, ZFHX3, ZIC1, ZIC4, ZNF503, ZNF503-AS2, ZNF595, ZNF718
